Alport syndrome
Homo sapiens, Rat Genome Database disease ontology annotations

A syndrome disease that is characterized by glomerulonephritis, end-stage kidney disease, and hearing loss.

Identifier: DOID:10983
Synonyms: Alport's syndrome; congenital hereditary hematuria; DISEASE OF GLOMERULAR BASEMENT MEMBRANE; familial nephritis; hematuria nephropathy deafness syndrome; hematuric hereditary nephritis
Parent terms: is a monogenic disease; is a nephritis; is a syndrome; is a collagen disease; is a Urogenital Abnormalities
Child terms with annotated genes: Alport syndrome 3B (1); Alport syndrome 3A (4); Alport syndrome 2 (5); X-linked Alport syndrome (5)
Evidence codes: EXP inferred from experiment; IAGP association of genotype and phenotype; IEP expression pattern; ISO sequence orthology

Genes annotated directly (11):
- COL4A5 (collagen type IV alpha 5 chain): IAGP from ClinVar; IAGP from ClinVar PMID:10094548; IAGP from ClinVar PMID:10563487; 9 more
- HLA-DRB1 (major histocompatibility complex, class II, DR beta 1): susceptibility, IAGP PMID:15182324
- MMP3 (matrix metallopeptidase 3): IEP PMID:16509766
- MYO15A (myosin XVA): IAGP from ClinVar PMID:28492532
- COL4A3 (collagen type IV alpha 3 chain): EXP from CTD PMID:12631109; IAGP from ClinVar; IAGP from ClinVar PMID:12028435; 5 more | susceptibility, IAGP PMID:7987301
- CHD1L (chromodomain helicase DNA binding protein 1 like): IAGP from ClinVar PMID:27657687
- MMP12 (matrix metallopeptidase 12): ISO PMID:16816359
- MYH9 (myosin heavy chain 9): EXP from CTD PMID:10973259
- MFF-DT (MFF divergent transcript): IAGP from ClinVar
- IL1B (interleukin 1 beta): ISO PMID:22937108
- COL4A4 (collagen type IV alpha 4 chain): IAGP from ClinVar; IAGP from ClinVar PMID:11685592; IAGP from ClinVar PMID:11961012; 34 more

Further genes annotated to more specific terms (6):
CACNA1D, CCR1, FN1, MPV17, MSR1, ZC3H12C
